# xenophagy

Organism: Mus musculus
Source: Gene Ontology annotations
Aspect: biological process
Evidence codes: IBA biological aspect of ancestor; IEA electronic annotation; IPI physical interaction; ISO sequence orthology; ISS sequence or structural similarity

The selective degradation of intracellular pathogen or some part of an intracellular pathogen (e.g. viral capsid) by macroautophagy.

Genes annotated directly (5):
- Wipi2 (WD repeat domain, phosphoinositide interacting 2): acts upstream of or within, IPI with Atg16l1 PMID:24954904
- Atg16l1 (autophagy related 16 like 1): acts upstream of or within, IPI with Wipi2 PMID:24954904
- Lgals8 (lectin, galactose binding, soluble 8): involved in, ISS; IEA; ISO
- Calcoco2 (calcium binding and coiled-coil domain 2): involved in, ISS; IBA; ISO
- Rnf213 (ring finger protein 213): involved in, ISS; ISO

Identifier: GO:0098792
Parent terms: is a macroautophagy; part of defense response to other organism
